GO term: negative regulation of maintenance of mitotic sister chromatid cohesion, centromeric
Species: Homo sapiens
Database: Gene Ontology annotations
Description: Any process that stops, prevents or reduces the frequency, rate or extent of maintenance of mitotic sister chromatid cohesion in the centromeric region.
Identifier: GO:2000719
Synonyms: negative regulation of maintenance of centromeric mitotic sister chromatin cohesion; negative regulation of maintenance of mitotic sister chromatin cohesion at centromere; negative regulation of maintenance of sister chromatin cohesion at centromere at mitosis
Parent terms: is a negative regulation of maintenance of mitotic sister chromatid cohesion; is a regulation of maintenance of mitotic sister chromatid cohesion, centromeric
Regulates: negatively regulates maintenance of mitotic sister chromatid cohesion, centromeric
Aspect: biological process
Evidence codes: IDA direct assay

Genes annotated directly (1):
- NAA10 (N-alpha-acetyltransferase 10, NatA catalytic subunit): involved in, IDA PMID:27422821
